Organism: Mus musculus
Source: PathWhiz, Enrichment Map gene sets
Note: members projected from human orthologs

Genes (42):
- Rps24 (ribosomal protein S24)
- Rpl13a (ribosomal protein L13A)
- Rps3 (ribosomal protein S3)
- Rpl11 (ribosomal protein L11)
- Rps21 (ribosomal protein S21)
- Rps15a (ribosomal protein S15A)
- Rps16 (ribosomal protein S16)
- Rpl17 (ribosomal protein L17)
- Rps19 (ribosomal protein S19)
- Rpsa (ribosomal protein SA)
- Rpl26 (ribosomal protein L26)
- Rpl18a (ribosomal protein L18A)
- Rpl18 (ribosomal protein L18)
- Rpl15 (ribosomal protein L15)
- Rps9 (ribosomal protein S9)
- Rps20 (ribosomal protein S20)
- Rpl37 (ribosomal protein L37)
- Rpl23 (ribosomal protein L23)
- Rps7 (ribosomal protein S7)
- Rps17 (ribosomal protein S17)
- Rps15 (ribosomal protein S15)
- Rpl7 (ribosomal protein L7)
- Rack1 (receptor for activated C kinase 1)
- Rpl22 (ribosomal protein L22)
- Rplp1 (ribosomal protein lateral stalk subunit P1)
- Rpl24 (ribosomal protein L24)
- Rps26 (ribosomal protein S26)
- Rps14 (ribosomal protein S14)
- Rps25 (ribosomal protein S25)
- Rps27 (ribosomal protein S27)
- Aars1 (alanyl-tRNA synthetase 1)
- Rps10 (ribosomal protein S10)
- Rpl39 (ribosomal protein L39)
- Rps5 (ribosomal protein S5)
- Rps4x (ribosomal protein S4, X-linked)
- Rplp2 (ribosomal protein lateral stalk subunit P2)
- Rps18 (ribosomal protein S18)
- Rpl4 (ribosomal protein L4)
- Rpl19 (ribosomal protein L19)
- Rpl32 (ribosomal protein L32)
- Rpl8 (ribosomal protein L8)
- Rps11 (ribosomal protein S11)

Pathway: Protein Synthesis: Alanine
Identifier: PW120529
